# actin filament polymerization (GO:0030041)

Organism: Danio rerio
Source: FishEnrichr library GO Biological Process GeneRIF Predicted zscore
Set type: genes predicted for the term from their co-expression with genes already linked to it

Genes (92):
kif11, rock2a, nucleolin, uhrf1, llgl1, ror2, eng, racgap1, septin9a, wls, tie1, nanog, micall2a, ajuba, akt2, flt1, net1, prdm5, rbpja, plxnb2a.1, sulf1, ncaph, ca15b, chd8, cemip2,
aurka, bmb, micall2b, trpv4, plk1, jmjd6, irag2, dtl, cad, hmmr, anln, ippk, aspm, slc25a25a, slc16a3b, ccnb1, lnx2b, ncapd2, buc, frem1b, fermt2, ctsba, tmprss4a, epb41l5, tbp,
tjp3, cyp11a1.1, dnmt1, smad5, top2a, cdh1, sass6, ctnnb2, ahctf1, hcfc1a, pak4, lmo7b, prpf8, arf1, cdt1, epcam, tnpo2a, pard6gb, prmt6, amotl2a, kdr, cnp, esco2, brca2, klf6a,
myh9a, gspt1l, fgfr1a, sox19b, notch1b, mylipa, nolc1, ccnb2, ctnna1, vangl2, itga5, ephb4b, kdrl, heg1, rarab, ehd1b, caprin2
